H3K4me1_erythroblast_mm9_3 (part 2 of 3)
Mus musculus (genes given as human orthologs), Harmonizome dataset ENCODE Histone Modification Site Profiles

Set type: histone modification site profile
Association: gene-histone modification site profile associations by modification of histone near gene in cell line
Measurement: histone DNA-binding by ChIP-seq

Genes, continued:
GPR108, GPR135, GPR137, GPR137B, GPR137C, GPR150, GPR155, GPR157, GPR160, GPR162, GPR176, GPR179, GPR180, GPR183, GPR21, GPR25, GPR3, GPR37, GPR55, GPR6, GPR62, GPR68, GPR75, GPR84, GPR88,
GPRASP1, GPRASP3, GPRC5A, GPRC5B, GPRC5C, GPRIN2, GPSM1, GPT, GPT2, GPX3, GPX7, GRAMD1B, GRAMD1C, GRAP2, GRB10, GRB14, GREB1L, GRHL1, GRHPR, GRIFIN, GRIN1, GRIN2D, GRIN3B, GRIPAP1, GRK4,
GRK5, GRM8, GRPEL1, GRPEL2, GRSF1, GRTP1, GRWD1, GSAP, GSC2, GSDMA, GSDMD, GSG1, GSK3B, GSN, GSPT2, GSTK1, GSTM1, GSTM2, GSTM3, GSTM4, GSTM5, GSTO1, GSTO2, GSTT1, GSTZ1,
GTF2A1, GTF2A2, GTF2B, GTF2E1, GTF2E2, GTF2F2, GTF2H1, GTF2H2, GTF2H3, GTF2H5, GTF2I, GTF2IRD1, GTF2IRD2, GTF3A, GTF3C1, GTF3C3, GTF3C4, GTF3C5, GTF3C6, GTPBP10, GTPBP3, GTPBP4, GTPBP8, GTSE1, GUCA2A,
GUCY1A1, GUCY1A2, GUCY1B1, GUCY2EP, GUCY2GP, GUF1, GYG1, GYPA, H1-0, H1-10, H1-5, H1-8, H19, H2AC1, H2AC11, H2AC13, H2AC25, H2AJ, H2AZ2, H2BC1, H2BC11, H2BC13, H2BC26, H2BC27P, H3-3B,
H3-5, H3C10, H3C11, H4C11, H4C12, H4C2, H4C9, HAAO, HABP4, HACD2, HACD4, HACE1, HACL1, HACL2, HADH, HADHA, HADHB, HAL, HAMP, HAO2, HAP1, HAPLN1, HAPLN4, HAPSTR1, HAS3,
HAUS2, HAUS3, HAUS4, HAUS5, HAUS7, HAVCR2, HAX1, HBEGF, HBG2, HBP1, HCAR1, HCCS, HCFC1R1, HCFC2, HCK, HCN3, HCRT, HDAC2, HDAC4, HDAC6, HDAC8, HDC, HDDC2, HDGF, HDGFL2,
HDHD2, HDLBP, HEATR1, HEATR3, HEATR5A, HEATR5B, HEATR6, HEBP2, HECTD2, HECW1, HEG1, HELB, HELLS, HELQ, HEMK1, HEMK2, HENMT1, HERC3, HERC6, HERPUD1, HES1, HES2, HES6, HES7, HESX1,
HEXA, HEXB, HEXD, HEY1, HEY2, HEYL, HFE, HFM1, HGSNAT, HHAT, HHEX, HIBADH, HIC1, HID1, HIF1A, HIF1AN, HIGD1A, HIGD2A, HIKESHI, HILPDA, HINT3, HIP1, HIRA, HIVEP1, HIVEP2,
HK3, HLA-A, HLA-DMA, HLA-DOA, HLA-E, HLA-G, HLF, HLTF, HLX, HMBOX1, HMBS, HMCES, HMG20A, HMGA2, HMGB1, HMGB3, HMGCL, HMGCLL1, HMGCR, HMGCS2, HMGN1, HMGN2, HMGN3, HMGN5, HMGXB3,
HMGXB4, HMOX1, HMOX2, HMX2, HNMT, HNRNPC, HNRNPH1, HNRNPH2, HNRNPH3, HNRNPLL, HNRNPR, HOGA1, HOMER1, HOMER2, HOMER3, HOMEZ, HOOK1, HOOK3, HORMAD1, HORMAD2, HOXA4, HOXD1, HP1BP3, HPCA, HPCAL1,
HPCAL4, HPDL, HPN, HPS1, HPS3, HPS4, HPS5, HPS6, HRCT1, HRH3, HROB, HS1BP3, HS3ST3A1, HS3ST6, HSBP1, HSD17B1, HSD17B10, HSD17B11, HSD17B12, HSD17B4, HSD17B7, HSD17B8, HSDL2, HSF1, HSF2,
HSF4, HSF5, HSP90B1, HSPA12A, HSPA13, HSPA14, HSPA1A, HSPA1B, HSPA1L, HSPA2, HSPA4, HSPA4L, HSPA8, HSPA9, HSPBP1, HSPD1, HSPE1, HSPG2, HSPH1, HTATSF1, HTR1D, HTR2A, HTRA4, HUS1, HUS1B,
HUWE1, HVCN1, HYCC1, HYCC2, HYI, HYKK, HYLS1, HYOU1, IARS2, IBTK, ICA1, ICA1L, ICAM2, ICAM4, ICE2, ICMT, ICOSLG, ID2, ID4, IDH1, IDH2, IDH3G, IDI1, IDNK, IDS,
IER2, IER3IP1, IER5, IER5L, IFFO1, IFI27L1, IFI30, IFI35, IFIH1, IFIT1, IFIT2, IFITM2, IFNGR1, IFRD1, IFT122, IFT172, IFT20, IFT22, IFT27, IFT38, IFT43, IFT46, IFT52, IFT54, IFT56,
IFT57, IFT70A, IFT70B, IFT74, IFT81, IFT88, IFTAP, IGBP1, IGDCC4, IGF1R, IGF2R, IGFBP4, IGFBP7, IGHMBP2, IGSF11, IGSF8, IKBIP, IKBKB, IKBKE, IKBKG, IKZF2, IKZF4, IKZF5, IL10RB, IL11,
IL11RA, IL12RB2, IL13, IL15RA, IL17C, IL17D, IL17RA, IL17RB, IL17RC, IL17RD, IL18BP, IL1R2, IL1RAP, IL20RA, IL20RB, IL22RA1, IL23A, IL27RA, IL2RG, IL36R, IL3RA, IL4, IL6R, IL6ST, ILF2,
IMMP1L, IMMP2L, IMMT, IMP3, IMP4, IMPA1, IMPACT, IMPDH1, INA, INAFM1, INAVA, INCA1, INCENP, ING1, ING2, ING3, ING4, INHA, INHBE, INIP, INO80, INO80E, INPP1, INPP4A, INPP5B,
INPP5E, INPP5F, INPPL1, INSL6, INSM1, INSM2, INSR, INTS1, INTS11, INTS14, INTS15, INTS2, INTS4, INTS5, INTS6, INTS6L, INTS8, INTS9, INTU, INVS, IPO4, IPO5, IPO7, IPO8, IPO9,
IQCB1, IQCE, IQCH, IQGAP1, IQGAP2, IQSEC1, IRAG1, IRAG2, IRAK1BP1, IRAK3, IRAK4, IRF1, IRF2, IRF2BP1, IRF2BP2, IRF2BPL, IRF4, IRF5, IRF6, IRF9, IRGM, IRGQ, IRS1, IRX5, ISCA2,
ISL2, ISLR2, ISOC2, ISYNA1, ITCH, ITFG1, ITFG2, ITGA1, ITGA10, ITGA2B, ITGA6, ITGA8, ITGAL, ITGAV, ITGB1BP1, ITGB2, ITGB3, ITGB3BP, ITGB4, ITGB5, ITGB7, ITIH3, ITIH4, ITIH5, ITK,
ITM2A, ITM2B, ITPA, ITPKA, ITPKB, ITPKC, ITPR1, ITPR3, ITPRID2, ITPRIP, ITPRIPL2, IVD, IVNS1ABP, IWS1, JAG1, JAG2, JAGN1, JAK2, JAK3, JAKMIP1, JAM3, JKAMP, JMJD1C, JMJD4, JMJD6,
JMJD7, JPH1, JPX, JRK, JSRP1, JTB, JUN, JUND, JUP, KANK2, KANK3, KANSL1L, KANSL3, KARS1, KASH5, KAT14, KAT6B, KATNAL2, KATNBL1, KATNIP, KBTBD13, KBTBD2, KBTBD3, KBTBD7, KCMF1,
KCNA3, KCNA4, KCNA7, KCNAB2, KCNB1, KCNC3, KCNG2, KCNG3, KCNH2, KCNH3, KCNH4, KCNH6, KCNJ10, KCNJ14, KCNJ2, KCNJ5, KCNK13, KCNK3, KCNK4, KCNK6, KCNMB4, KCNN3, KCNQ4, KCNQ5, KCNRG,
KCNU1, KCP, KCTD1, KCTD10, KCTD12, KCTD13, KCTD17, KCTD18, KCTD19, KCTD2, KCTD21, KCTD5, KCTD6, KDELR2, KDELR3, KDF1, KDM1A, KDM1B, KDM2A, KDM2B, KDM3A, KDM4A, KDM4B, KDM4D, KDM5A,
KDM5C, KDM6A, KDM6B, KDM7A, KDR, KDSR, KEAP1, KHDC3L, KHDC4, KHNYN, KHSRP, KIAA0319, KIAA0513, KIAA0586, KIAA0825, KIAA0930, KIAA1143, KIAA1191, KIAA1328, KIAA1549, KIAA2013, KICS2, KIDINS220, KIF13A, KIF13B,
KIF14, KIF15, KIF16B, KIF17, KIF19, KIF1B, KIF1C, KIF20B, KIF21A, KIF23, KIF24, KIF26A, KIF26B, KIF3A, KIF3C, KIF5B, KIF5C, KIF6, KIF7, KIF9, KIFAP3, KIFBP, KIFC1, KIFC2, KIFC3,
KIN, KIZ, KLC1, KLC2, KLF10, KLF11, KLF15, KLF2, KLF4, KLF5, KLF6, KLF7, KLF8, KLHDC1, KLHDC4, KLHDC9, KLHL10, KLHL15, KLHL18, KLHL2, KLHL20, KLHL23, KLHL24, KLHL27, KLHL28,
KLHL32, KLHL33, KLHL35, KLHL36, KLHL42, KLHL6, KLHL8, KLRG1, KLRG2, KMT2A, KMT2B, KMT2C, KMT5A, KMT5B, KNL1, KNSTRN, KNTC1, KPNA2, KPNA3, KPNA4, KPNA6, KRABD3, KRAS, KRCC1, KREMEN1,
KRIT1, KRT18, KRT79, KRT8, KRTAP10-10, KRTAP10-7, KRTCAP2, KRTCAP3, KTI12, KYAT1, KYAT3, L1CAM, L2HGDH, L3HYPDH, L3MBTL1, L3MBTL2, L3MBTL3, LACC1, LACTB, LACTB2, LAGE3, LAIR1, LAMA3, LAMA5, LAMC1,
LAMC3, LAMP2, LAMTOR1, LAMTOR2, LAMTOR3, LAMTOR5, LANCL1, LANCL2, LANCL3, LAPTM4B, LAPTM5, LARGE1, LARP1, LARP4, LARP4B, LARS1, LARS2, LAS1L, LASP1, LAT2, LAYN, LBH, LBP, LBR, LBX2,
LCA5, LCA5L, LCAT, LCK, LCLAT1, LCMT2, LCN12, LCN2, LCORL, LCP1, LCT, LDAF1, LDAH, LDHD, LDLR, LDLRAD1, LDLRAD3, LDLRAD4, LEFTY1, LEFTY2, LEKR1, LENEP, LENG1, LENG8, LEO1,
LEPROTL1, LETMD1, LGALS1, LGALS12, LGALS3, LGALS3BP, LGALS4, LGALS7, LGALS8, LGALS9, LGALSL, LHB, LHFPL5, LHPP, LHX1, LHX2, LHX3, LHX4, LIAS, LIAT1, LIF, LIG1, LIG3, LILRB3, LIMA1,
LIME1, LIMK1, LIN28B, LIN37, LIN52, LIN54, LIN7B, LIN7C, LIN9, LINGO3, LINS1, LIPA, LIPC, LIPG, LIPH, LIPT2, LITAF, LIX1L, LLGL1, LLPH, LMAN1, LMAN2, LMAN2L, LMBR1, LMBRD1,
LMBRD2, LMF2, LMLN, LMNB2, LMO7, LMTK2, LMTK3, LNPEP, LNPK, LNX1, LNX2, LOC100129361, LOC100130301, LOC100505767, LOC101928761, LOC102723903, LOC646862, LOC648044, LOC728392, LOC730159, LOC81691, LONP2, LONRF1, LPAR1, LPAR2,
LPAR6, LPCAT1, LPCAT4, LPGAT1, LPXN, LRATD2, LRBA, LRCH3, LRFN1, LRG1, LRGUK, LRIG1, LRIG2, LRIG3, LRMDA, LRP1, LRP10, LRP11, LRP12, LRP2BP, LRP4, LRP6, LRR1, LRRC1, LRRC10,
LRRC10B, LRRC14B, LRRC23, LRRC25, LRRC26, LRRC27, LRRC28, LRRC3, LRRC36, LRRC39, LRRC3C, LRRC4, LRRC40, LRRC41, LRRC46, LRRC49, LRRC57, LRRC61, LRRC63, LRRC75A, LRRC8D, LRRC8E, LRRCC1, LRRIQ3, LRRK1,
LRRK2, LRRN4CL, LRTOMT, LRWD1, LSG1, LSM1, LSM11, LSM14B, LSM2, LSM3, LSM5, LSR, LST1, LTA4H, LTB, LTB4R2, LTBP1, LTBP2, LTBP3, LTBR, LTK, LTN1, LTV1, LUC7L, LUC7L2,
LURAP1, LUZP1, LXN, LY6E, LY6G5B, LY6G5C, LY6G6C, LY6G6D, LY6G6F, LY75, LY96, LYAR, LYN, LYNX1, LYPD3, LYPD4, LYPD6B, LYPD8, LYPLA1, LYPLAL1, LYRM1, LYRM2, LYSMD1, LYSMD2, LYSMD3,
LYSMD4, LYST, LYVE1, LYZL4, LZIC, LZTR1, LZTS1, LZTS2, LZTS3, M6PR, MAB21L2, MAB21L3, MACROD1, MACROD2, MACROH2A1, MAD1L1, MAD2L1, MAD2L1BP, MADCAM1, MADD, MAF1, MAFA, MAFB, MAGEB3, MAGED1,
MAGED2, MAGEE1, MAGI1, MAGI3, MAGIX, MAGOH, MAGOHB, MAGT1, MAIP1, MAK, MAK16, MALL, MALT1, MAN1A2, MAN1B1, MAN1C1, MAN2A1, MAN2A2, MAN2B2, MAN2C1, MANBA, MANEA, MANSC1, MAOA, MAP10,
MAP1A, MAP1B, MAP1LC3A, MAP1LC3B, MAP1S, MAP2K1, MAP2K5, MAP2K6, MAP3K1, MAP3K12, MAP3K14, MAP3K2, MAP3K20, MAP3K3, MAP3K4, MAP3K5, MAP3K7, MAP3K9, MAP4, MAP4K2, MAP4K3, MAP4K4, MAP4K5, MAP7, MAP7D1,
MAP7D2, MAP7D3, MAP9, MAPDA, MAPK11, MAPK13, MAPK15, MAPK7, MAPK8, MAPK8IP1, MAPK8IP2, MAPK9, MAPKAPK3, MAPKBP1, MAPRE1, MAPRE2, MAPRE3, MAPT, MARCHF7, MARCHF9, MARCKS, MARCKSL1, MARK2, MARK3, MARK4,
MARS1, MARS2, MARVELD1, MARVELD2, MARVELD3, MASP2, MAST1, MAST2, MAST3, MAST4, MASTL, MAT2A, MATCAP2, MATK, MATN2, MATN3, MATR3, MAU2, MBD1, MBD4, MBD5, MBIP, MBLAC1, MBNL3, MBOAT1,
MBOAT7, MBTPS2, MC2R, MC3R, MC5R, MCAM, MCCC1, MCCC2, MCEE, MCFD2, MCHR1, MCIDAS, MCM10, MCM3, MCM3AP, MCM5, MCM7, MCM8, MCM9, MCMDC2, MCOLN2, MCPH1, MCRS1, MCTP1, MCTS1,
MCTS2, MCU, MCUB, MCUR1, MDC1, MDGA1, MDH1, MDH1B, MDH2, MDK, MDM2, MDM4, MDN1, MDP1, ME1, ME2, MEAF6, MEAK7, MECP2, MECR, MED1, MED10, MED11, MED12, MED12L,
MED13, MED15, MED17, MED18, MED21, MED22, MED23, MED26, MED27, MED28, MED30, MED31, MED4, MED6, MEDAG, MEF2B, MEGF8, MEIOB, MEIOC, MEIS1, MELK, MEMO1, MESP1, MESP2, METAP1,
METAP2, METRNL, METTL1, METTL13, METTL14, METTL16, METTL17, METTL18, METTL21A, METTL22, METTL23, METTL25, METTL27, METTL2A, METTL3, METTL4, METTL5, METTL8, METTL9, MEX3A, MEX3B, MFAP1, MFAP3, MFAP3L, MFF,
MFGE8, MFHAS1, MFN2, MFNG, MFRP, MFSD1, MFSD11, MFSD12, MFSD2A, MFSD6, MFSD8, MGA, MGARP, MGAT2, MGAT3, MGAT5, MGAT5B, MGME1, MGMT, MGST2, MIB1, MIB2, MICAL1, MICAL2, MICAL3,
MICALL1, MICALL2, MICB, MICU2, MICU3, MID1IP1, MIEF2, MIEN1, MIER2, MIER3, MIF4GD, MIGA2, MIIP, MILR1, MIMS2, MINDY1, MINDY4, MIOS, MIOX, MIP, MIPEP, MIPOL1, MIR1199, MIR126, MIR129-1,
MIR130B, MIR138-2, MIR143, MIR145, MIR146B, MIR148A, MIR152, MIR15B, MIR16-2, MIR17, MIR17HG, MIR181C, MIR181D, MIR188, MIR18A, MIR190B, MIR191, MIR192, MIR193B, MIR194-2, MIR19A, MIR200A, MIR200B, MIR202, MIR205,
MIR20A, MIR21, MIR219A2, MIR23A, MIR23B, MIR24-1, MIR24-2, MIR27A, MIR27B, MIR2861, MIR301A, MIR301B, MIR3064, MIR3065, MIR30A, MIR31, MIR326, MIR330, MIR338, MIR33A, MIR345, MIR365A, MIR3960, MIR423, MIR424,
MIR425, MIR429, MIR449C, MIR450B, MIR486-1, MIR503, MIR5100, MIR532, MIR542, MIR574, MIR599, MIR760, MIR875, MIR9-1, MIR9-3, MIR92A1, MIR92B, MIRLET7I, MIS18A, MIS18BP1, MISO1, MITD1, MITF, MIXL1, MKKS,
MKLN1, MKRN3, MKS1, MLEC, MLF1, MLF2, MLH1, MLH3, MLKL, MLLT3, MLLT6, MLX, MLXIP, MLXIPL, MMAA, MMAB, MMACHC, MMADHC, MMD, MMGT1, MMP11, MMP14, MMP17, MMP23B, MMP24,
MMP27, MMP28, MMP9, MMRN1, MMS19, MMS22L, MMUT, MNAT1, MND1, MOB1A, MOB2, MOB3A, MOB3B, MOB4, MOCOS, MOCS2, MOGAT2, MOGS, MON1A, MON1B, MON2, MORC2, MORC4, MORF4L1, MORF4L2,
MORN1, MORN2, MORN3, MOS, MOSMO, MOSPD1, MOSPD2, MOV10, MOXD1, MPC1, MPC2, MPHOSPH10, MPHOSPH6, MPHOSPH8, MPHOSPH9, MPIG6B, MPL, MPLKIP, MPND, MPP1, MPP3, MPP7, MPPED2, MPRIP, MPST,
MPV17, MPZ, MPZL1, MPZL2, MPZL3, MR1, MRAS, MRC2, MRGBP, MRGPRE, MRGPRF, MRI1, MRM1, MRM2, MRM3, MROH1, MROH8, MRPL1, MRPL10, MRPL11, MRPL13, MRPL14, MRPL15, MRPL16, MRPL17,
MRPL19, MRPL2, MRPL21, MRPL22, MRPL23, MRPL24, MRPL27, MRPL3, MRPL30, MRPL32, MRPL33, MRPL34, MRPL36, MRPL37, MRPL38, MRPL39, MRPL40, MRPL42, MRPL43, MRPL44, MRPL45, MRPL48, MRPL51, MRPL54, MRPL55,
MRPL57, MRPL9, MRPS10, MRPS11, MRPS14, MRPS15, MRPS17, MRPS18B, MRPS18C, MRPS2, MRPS22, MRPS23, MRPS24, MRPS25, MRPS26, MRPS27, MRPS30, MRPS31, MRPS33, MRPS35, MRPS5, MRPS6, MRPS7, MRPS9, MRRF,
MRS2, MRTFA, MRTFB, MRTO4, MS4A2, MSANTD2, MSH2, MSH3, MSH4, MSH6, MSI2, MSL1, MSL2, MSL3, MSLNL, MSN, MSRB1, MSRB2, MSRB3, MSTO1, MT3, MTA3, MTAP, MTARC2, MTBP,
MTCH2, MTCL1, MTCL2, MTCP1, MTDH, MTERF1, MTERF2, MTERF3, MTERF4, MTF2, MTFMT, MTFP1, MTFR2, MTG1, MTG2, MTHFD1L, MTHFD2L, MTHFS, MTHFSD, MTIF2, MTMR1, MTMR10, MTMR11, MTMR2, MTMR4,
MTMR9, MTPAP, MTPN, MTR, MTRES1, MTREX, MTRF1, MTRF1L, MTRFR, MTRR, MTSS2, MTTP, MTUS1, MTUS2, MTX2, MUC1, MUC13, MUL1, MUS81, MUSTN1, MUTYH, MVB12A, MVD, MVK, MVP,
MX2, MXD1, MXD4, MXRA7, MXRA8, MYADM, MYADML2, MYBL1, MYBPC3, MYBPHL, MYCBP, MYCBP2, MYCBPAP, MYCL, MYCN, MYD88, MYDGF, MYG1, MYH14, MYH7B, MYL12B, MYL6B, MYL7, MYLK3, MYNN,
MYO10, MYO19, MYO1A, MYO3A, MYO5A, MYO5B, MYO6, MYO7A, MYO9A, MYOM3, MYORG, MYPOP, MYRF, MYSM1, MYZAP, MZF1, MZT2A, N4BP2L1, N4BP2L2, NAA25, NAA30, NAA35, NAA38, NAA60, NAAA,
NAB1, NAB2, NABP1, NADSYN1, NAE1, NAGK, NAGLU, NAGPA, NAGS, NAIP, NAMPT, NANOG, NANOS1, NANOS2, NANP, NAP1L3, NAPB, NAPEPLD, NAPG, NARS2, NAT10, NAT2, NAT8, NAT9, NAV1,
NAXE, NBAS, NBEA, NBEAL1, NBN, NCAM1, NCAPD3, NCAPG, NCAPG2, NCAPH2, NCBP1, NCBP2, NCBP3, NCCRP1, NCEH1, NCF2, NCK1, NCKAP1, NCKAP1L, NCKAP5L, NCLN, NCMAP, NCOA1, NCOA3, NCOA5,
NCOR1, NCSTN, NDC1, NDC80, NDE1, NDEL1, NDFIP1, NDFIP2, NDNF, NDOR1, NDRG1, NDRG2, NDRG4, NDUFA1, NDUFA10, NDUFA12, NDUFA3, NDUFA5, NDUFA7, NDUFA9, NDUFAB1, NDUFAF1, NDUFAF2, NDUFAF4, NDUFAF5,
NDUFAF6, NDUFAF7, NDUFAF8, NDUFB10, NDUFB11, NDUFB2, NDUFB3, NDUFB4, NDUFB6, NDUFB7, NDUFB8, NDUFC1, NDUFC2, NDUFS1, NDUFS2, NDUFS4, NDUFS5, NDUFS6, NDUFS8, NDUFV1, NDUFV2, NDUFV3, NEAT1, NECAB3, NECAP1,
NECTIN1, NECTIN3, NEDD1, NEDD4L, NEDD9, NEFH, NEFM, NEIL1, NEIL2, NEIL3, NEK1, NEK2, NEK3, NEK4, NEK5, NEK6, NEK7, NEK9, NELFA, NEMP1, NEMP2, NES, NET1, NEU1, NEURL1B,
NEURL2, NEURL3, NEUROD2, NEUROG2, NEXN, NF1, NF2, NFAT5, NFATC2, NFATC2IP, NFATC3, NFATC4, NFE2L3, NFIC, NFIL3, NFIX, NFKB1, NFKBIA, NFKBID, NFKBIE, NFKBIZ, NFRKB, NFS1, NFU1, NFX1,
NFXL1, NFYB, NFYC, NGB, NGDN, NGFR, NHERF1, NHERF2, NHERF4, NHLRC1, NHSL1, NHSL3, NIBAN1, NIBAN2, NICN1, NID1, NID2, NIF3L1, NIFK, NIN, NINJ2, NIPA2, NIPAL1, NIPAL2, NIPSNAP1,
NIPSNAP3B, NISCH, NIT1, NKAIN1, NKAP, NKAPD1, NKG7, NKIRAS1, NKIRAS2, NKPD1, NKRF, NKTR, NKX2-3, NKX2-4, NKX6-1, NLE1, NLGN2, NLK, NLN, NLRC3, NLRP6, NLRX1, NMD3, NME1, NME2,
NME3, NME5, NME6, NME7, NMI, NMNAT1, NMRAL1, NMRK1, NMRK2, NMT2, NNT, NOA1, NOAZFP, NOC3L, NOCT, NOD1, NOD2, NODAL, NOL10, NOL11, NOL3, NOL6, NOL7, NOL8, NOL9,
NOLC1, NOM1, NOMO1, NONO, NOP14, NOP16, NOP9, NOPCHAP1, NOS1AP, NOTCH1, NOTCH3, NOTCH4, NOTUM, NOVA1, NOVA2, NOXA1, NOXO1, NPAS1, NPAT, NPC1, NPC2, NPDC1, NPEPL1, NPEPPS, NPHP1,
NPHP3, NPHP4, NPLOC4, NPM3, NPNT, NPPB, NPPC, NPR1, NPTN, NPTX1, NPTX2, NPTXR, NPW, NQO1, NQO2, NR0B2, NR1D2, NR1H3, NR1I3, NR2C1, NR2C2, NR2E1, NR3C1, NR4A1, NR4A2,
NR6A1, NRBP1, NRCAM, NRDC, NRDE2, NRGN, NRIP1, NRIP3, NRL, NRM, NRN1L, NRP2, NRROS, NRSN1, NRXN2, NSA2, NSD2, NSDHL, NSMCE2, NSMCE4A, NSRP1, NSUN2, NSUN3, NSUN5, NT5C,
NT5C2, NT5C3A, NT5C3B, NT5DC3, NT5E, NT5M, NTAN1, NTF4, NTHL1, NTN4, NTPCR, NTSR2, NUAK1, NUAK2, NUB1, NUBP1, NUBPL, NUCB2, NUCLEOLIN, NUDCD1, NUDT1, NUDT12, NUDT13, NUDT14, NUDT16,
NUDT16L1, NUDT17, NUDT18, NUDT19, NUDT3, NUDT6, NUDT7, NUDT8, NUF2, NUFIP1, NUFIP2, NUMB, NUP107, NUP133, NUP153, NUP155, NUP160, NUP188, NUP214, NUP35, NUP37, NUP42, NUP50, NUP58, NUP62CL,
NUP88, NUP93, NUP98, NUPR2, NVL, NXF1, NXF2, NXN, NXNL2, NXPE3, NXPH3, NXPH4, NXT2, NYNRIN, OAS3, OASL, OAZ1, OAZ2, OBI1, OBSCN, OBSL1, OCIAD1, OCLN, OCRL, ODAD1,
ODAD4, ODF2, ODF2L, ODR4, OFD1, OGDHL, OGFOD3, OGFR, OGG1, OGT, OLFM1, OLFM2, OLFML2A, OLFML2B, OLIG1, OMA1, ONECUT1, ONECUT3, OOSP2, OPA1, OPLAH, OPN3, OPRD1, OPRL1, OPTC,
OPTN, OR10J1, OR51B2, OR52A1, OR6K2, OR6S1, ORAI1, ORAI2, ORC1, ORC2, ORC3, ORMDL1, ORMDL2, OS9, OSBP, OSBP2, OSBPL11, OSBPL2, OSBPL3, OSBPL6, OSBPL7, OSBPL8, OSBPL9, OSCAR, OSCP1,
OSER1, OSGEPL1, OSGIN1, OSGIN2, OSMR, OSR2, OSTC, OSTF1, OSTM1, OTOS, OTUB2, OTUD1, OTUD3, OTUD4, OTUD6B, OTULINL, OVCA2, OVOL1, OVOL2, OXA1L, OXCT1, OXSR1, OXT, OXTR, P2RX1,
P2RX2, P2RX3, P2RX4, P2RX5, P2RX7, P2RY1, P2RY2, P3H3, P3H4, P4HA2, P4HTM, PA2G4, PABIR1, PABIR2, PABPN1, PACRG, PACRGL, PACS1, PACS2, PACSIN1, PACSIN3, PADI2, PAFAH1B1, PAFAH1B3, PAFAH2,
PAGR1, PAICS, PAIP1, PAIP2, PAIP2B, PAK1, PAK1IP1, PAK2, PALB2, PALD1, PALM, PALS1, PALS2, PAM, PAM16, PAN2, PANK1, PANK3, PANK4, PANX1, PANX2, PAOX, PAPLN, PAPOLA, PAPOLG,
PAPSS1, PAPSS2, PAQR3, PAQR4, PAQR5, PAQR6, PAQR7, PAQR8, PARD3B, PARD6B, PARD6G, PARG, PARK7, PARL, PARM1, PARP11, PARP12, PARP14, PARP3, PARP6, PARP9, PARPBP, PARVG, PATJ, PAX9,
PAXBP1, PAXIP1, PBDC1, PBK, PBRM1, PBX1, PBX3, PBX4, PCBD1, PCBP1, PCBP2, PCBP3, PCBP4, PCCA, PCCB, PCDH1, PCDH17, PCDH7, PCDH8, PCDHGA12, PCDHGB7, PCDHGC3, PCDHGC5, PCED1B, PCF11,
PCGF1, PCGF6, PCID2, PCIF1, PCK2, PCLAF, PCLO, PCMT1, PCMTD1, PCNP, PCNT, PCNX1, PCNX2, PCNX4, PCP2, PCP4L1, PCSK4, PCSK7, PCTP, PCYOX1, PCYOX1L, PDAP1, PDCD10, PDCD11, PDCD2,
PDCD2L, PDCD4, PDCD5, PDCD6, PDCL3, PDE11A, PDE12, PDE2A, PDE3B, PDE4A, PDE4C, PDE5A, PDE6A, PDE6B, PDE7A, PDE7B, PDE8A, PDE9A, PDGFB, PDGFD, PDHA1, PDHB, PDHX, PDIA2, PDIA3,
PDIA4, PDIA5, PDIA6, PDIK1L, PDK1, PDK2, PDK3, PDLIM2, PDLIM5, PDP1, PDP2, PDPR, PDRG1, PDS5A, PDS5B, PDSS1, PDSS2, PDXDC1, PDXK, PDZD11, PDZD9, PDZK1, PEAK1, PEAR1, PEBP1,
PECR, PEF1, PEG10, PEG3, PELI3, PELO, PEPD, PER1, PER3, PERP, PES1, PET117, PEX1, PEX10, PEX11A, PEX11B, PEX11G, PEX13, PEX14, PEX19, PEX2, PEX26, PEX3, PEX5, PEX6,
PEX7, PFAS, PFDN1, PFDN2, PFDN5, PFKFB1, PFKFB3, PFKFB4, PFKM, PFKP, PFN2, PFN3, PFN4, PGAP2, PGAP4, PGBD1, PGBD5, PGCKA1, PGD, PGF, PGGT1B, PGK1, PGLS, PGM1, PGM2,
PGM2L1, PGM3, PGPEP1, PGRMC1, PGRMC2, PHACTR2, PHACTR4, PHAX, PHB1, PHB2, PHC1, PHC3, PHF11, PHF12, PHF14, PHF2, PHF20L1, PHF21A, PHF21B, PHF23, PHF6, PHF7, PHF8, PHIP, PHKA1,
PHKA2, PHKB, PHKG1, PHKG2, PHLDA1, PHLDA2, PHLDA3, PHLDB1, PHLDB3, PHLPP1, PHLPP2, PHOSPHO2, PHPT1, PHTF1, PHYH, PHYHD1, PHYHIP, PHYHIPL, PHYKPL, PI16, PI4K2A, PI4K2B, PI4KA, PI4KB, PIANP,
PIAS1, PIAS2, PIAS3, PIBF1, PICK1, PIDD1, PIERCE1, PIERCE2, PIGB, PIGF, PIGG, PIGH, PIGK, PIGM, PIGN, PIGP, PIGQ, PIGT, PIGU, PIGW, PIGX, PIGY, PIGZ, PIH1D2, PIK3AP1,
PIK3C2A, PIK3C2B, PIK3C3, PIK3CA, PIK3CD, PIK3CG, PIK3IP1, PIK3R1, PIK3R3, PIK3R4, PIK3R6, PIKFYVE, PIM2, PIMREG, PIN1, PIN4, PINK1, PINX1, PIP4K2A, PIP4P2, PIP5KL1, PIR, PIRT, PISD, PITHD1,
PITPNA, PITPNB, PITPNM1, PITRM1, PITX3, PIWIL4, PJA1, PJA2, PKD1, PKD1L2, PKD1L3, PKD2, PKD2L2, PKDREJ, PKIA, PKLR, PKN3, PKP1, PKP2, PKP3, PLA1A, PLA2G10, PLA2G15, PLA2G1B, PLA2G3,
PLA2G4A, PLA2G4C, PLA2G6, PLA2R1, PLAA, PLAAT3, PLAAT5, PLAU, PLAUR, PLBD2, PLCB2, PLCG1, PLCG2, PLCXD2, PLD1, PLD2, PLD6, PLEC, PLEKHA1, PLEKHA2, PLEKHA3, PLEKHA5, PLEKHA6, PLEKHA8, PLEKHB1,
PLEKHB2, PLEKHF1, PLEKHF2, PLEKHG3, PLEKHG4, PLEKHH1, PLEKHH3, PLEKHJ1, PLEKHM2, PLEKHM3, PLEKHN1, PLEKHO1, PLEKHO2, PLEKHS1, PLET1, PLIN2, PLIN3, PLIN4, PLIN5, PLK2, PLK5, PLLP, PLOD2, PLP2, PLPP2,
PLPP3, PLPP5, PLPP6, PLRG1, PLS1, PLS3, PLSCR1, PLSCR2, PLSCR4, PLTP, PLVAP, PLXDC1, PLXNA3, PLXNB1, PLXND1, PM20D2, PMAIP1, PML, PMM2, PMPCA, PMPCB, PMS1, PMVK, PNISR, PNMA8B,
PNN, PNP, PNPLA1, PNPLA3, PNPLA7, PNPLA8, PNPO, PNPT1, PNRC1, POC1A, POC1B, POC5, PODN, PODNL1, PODXL2, POFUT3, POGK, POGLUT1, POGLUT2, POGLUT3, POGZ, POLA1, POLA2, POLB, POLD1,
POLD2, POLD3, POLD4, POLDIP2, POLE2, POLE4, POLG, POLH, POLI, POLK, POLM, POLN, POLQ, POLR1A, POLR1B, POLR1D, POLR1E, POLR1G, POLR1H, POLR1HASP, POLR2B, POLR2D, POLR2G, POLR2I, POLR2K,
POLR3A, POLR3D, POLR3E, POLR3F, POLR3GL, POLR3K, POLRMT, POM121, POM121L2, POMGNT1, POMGNT2, POMK, POMT1, PON1, PON3, POP1, POP4, POP7, POR, PORCN, POT1, POU2F1, POU2F2, POU3F1, POU4F1,
POU5F2, POU6F1, PPA1, PPARA, PPARG, PPARGC1B, PPAT, PPCDC, PPDPF, PPFIA4, PPFIBP1, PPFIBP2, PPIA, PPIC, PPIE, PPIF, PPIG, PPIH, PPIL1, PPIL2, PPIL3, PPIL4, PPIL6, PPIP5K2, PPM1B,
PPM1E, PPM1F, PPM1G, PPM1J, PPM1K, PPM1N, PPME1, PPP1CB, PPP1R10, PPP1R11, PPP1R12A, PPP1R12B, PPP1R13B, PPP1R13L, PPP1R14A, PPP1R2, PPP1R21, PPP1R36, PPP1R3B, PPP1R3D, PPP1R3E, PPP1R3F, PPP1R3G, PPP1R42, PPP1R8,
PPP1R9A, PPP2CA, PPP2R1A, PPP2R1B, PPP2R2D, PPP2R3A, PPP2R5C, PPP2R5E, PPP3CA, PPP3CB, PPP3CC, PPP3R1, PPP4R1, PPP4R2, PPP4R3A, PPP4R3B, PPP4R4, PPP5C, PPP6R1, PPP6R2, PPT1, PPT2, PPWD1, PPY, PQBP1,
PRADC1, PRAF2, PRAG1, PRAMEF8, PRDM1, PRDM2, PRDM4, PRDM5, PRDM9, PRDX1, PRDX4, PRDX6, PRELID2, PRELID3B, PRELP, PREPL, PRICKLE1, PRICKLE3, PRIM2, PRIMPOL, PRKAA2, PRKAB2, PRKACB, PRKAG2, PRKAG3,
PRKAR2A, PRKCA, PRKCB, PRKCE, PRKCH, PRKCI, PRKCQ, PRKD1, PRKD2, PRKD3, PRKDC, PRKG1, PRKN, PRKRA, PRKRIP1, PRKX, PRLHR, PRMT1, PRMT2, PRMT3, PRMT5, PRMT6, PRMT7, PRMT9, PROB1,
PRODH, PROM2, PRORP, PROS1, PROSER1, PROSER2, PROX2, PROZ, PRPF18, PRPF19, PRPF31, PRPF38A, PRPF38B, PRPF39, PRPF4, PRPF40B, PRPF8, PRPH, PRPS1, PRPS2, PRPSAP1, PRR12, PRR13, PRR18, PRR19,
PRR3, PRR5, PRR7, PRRC1, PRRG1, PRRG4, PRRT1, PRRX2, PRSS12, PRSS33, PRSS41, PRSS44P, PRSS48, PRSS50, PRSS56, PRSS57, PRSS8, PRTN3, PRUNE1, PRUNE2, PRXL2C, PSAT1, PSD, PSD3, PSIP1,
PSMA1, PSMA2, PSMA3, PSMA4, PSMA5, PSMA6, PSMA7, PSMA8, PSMB1, PSMB11, PSMB3, PSMB4, PSMB5, PSMB6, PSMB7, PSMB8, PSMB9, PSMC2, PSMC3IP, PSMC4, PSMC5, PSMD1, PSMD10, PSMD11, PSMD13,
PSMD2, PSMD3, PSMD6, PSMD8, PSMD9, PSME3, PSME3IP1, PSME4, PSMF1, PSMG1, PSMG4, PSPH, PSRC1, PSTK, PSTPIP1, PSTPIP2, PTAFR, PTAR1, PTBP3, PTCD1, PTCD2, PTCD3, PTCH2, PTDSS1, PTDSS2,
PTEN, PTER, PTGDR2, PTGER2, PTGER3, PTGES3L, PTGIR, PTGR2, PTGR3, PTGS1, PTH2, PTK2, PTMA, PTMS, PTP4A1, PTP4A2, PTPDC1, PTPN12, PTPN13, PTPN18, PTPN22, PTPN23, PTPN3, PTPN4, PTPN6,
PTPN9, PTPRA, PTPRE, PTPRH, PTPRJ, PTPRN2, PTRH1, PTRHD1, PTS, PTTG1, PTX4, PUM2, PUM3, PURA, PURB, PURG, PUS10, PUS3, PUS7, PUS7L, PUSL1, PWP1, PWP2, PWWP2A, PWWP2B,
PXDC1, PXMP4, PXT1, PXYLP1, PYCARD, PYCR1, PYGB, PYGM, PYGO2, PYROXD1, PYROXD2, PYURF, PYY, QARS, QDPR, QKI, QNG1, QPCT, QPCTL, QPRT, QRSL1, QSER1, QSOX1, QTGAL, QTRT1
